Chondroblastoma
Homo sapiens, Harmonizome dataset DISEASES Text-mining Gene-Disease Association Evidence Scores 2025

A usually benign tumor composed of cells which arise from chondroblasts or their precursors and which tend to differentiate into cartilage cells. It occurs primarily in the epiphyses of adolescents. It is relatively rare and represents less than 2% of all primary bone tumors. The peak incidence is in the second decade of life; it is about twice as common in males as in females. (From Dorland, 27th ed; Holland et al., Cancer Medicine, 3d ed, p1846). A benign, lytic neoplasm usually arising from the cartilage in epiphysis and metaphysis of bone. It is a well circumscribed tumor characterized by the presence of chondroblasts, osteoclast-like giant cells, myxoid stroma formation, calcification, and mitotic activity. In aggressive cases, there is rearrangement of the 8q21 chromosome band. The tumor occurs most frequently in children and young adults. (Experimental Factor Ontology, EFO_0000331)

Set type: disease
Association: gene-disease associations from automated text-mining of biomedical literature
Measurement: association by text-mining

Genes (199):
H3-3A, H3-3B, USP6, SETD2, H3C3, H3C6, NSD2, NSD1, H3C12, ZMYND11, H2AC20, H2AC18, H3Y2, H3-5, H2BC21, NR4A1AS, DAXX, RAB6C, H3-4, ASH1L, ATRX, TNFSF11, SATB2, H3C13, NSD3,
ANO1, CDH11, EZH2, H3C14, EWSR1, SOX9, HIRA, IDH1, ZNF133, H1-0, CD68, H2AZ1, SUZ12, KDM4A, MDM2, CENPA, C1QTNF3, TP53, HNMT, IDH2, FGF23, FGFR1, RUNX2, ZNF223, GRM1,
IHH, SMARCB1, KDM2A, PTHLH, KDM2B, KDM6A, PHF1, EXT1, CA10, EZH1, EXT2, MORF4L1, KDM6B, GNAS, CAMKMT, PDGFRA, CDKN2A, ACAN, DOT1L, SSX2, CD1E, CD207, HJURP, CD1A, CCNB3,
CD1B, CD99, CD99L2, KDM1B, CIPC, CABIN1, DNMT3A, SUPT6H, ACVR1, FOSB, PTH, H1-7, CREB3L1, SETD1A, UBN1, CD1C, H4C6, ZNF10, KDM4B, CAMTA1, SP7, H3C2, H2AB1, FN1, DNMT3B,
NF1, PHF19, AEBP2, SUV39H1, SMARCA4, COL2A1, CD34, CD1D, H1-8, RNF2, HDAC9, H2BC12, JARID2, RBBP4, ACP5, SH3BP2, SETDB1, H4C7, COL9A1, THRAP3, CLGN, EED, KAT2A, H2AZ2, BRD4,
EPOP, PRMT1, CDK4, H3C10, CD163, H2AB2, MYOD1, CCDC120, H3C4, RING1, ACVR2A, KAT2B, PTH1R, CALD1, TNFRSF11B, COL1A1, C1QTNF8, MACROH2A2, ZMYND8, ARHGAP8, EHMT2, NCOA2, CBX2, HEY1, NYNRIN,
UTY, MYC, BGLAP, KMT2A, H1-4, EP300, BMP2, SMARCA5, H2BC1, KAT5, MTF2, ADCY1, FRZB, LTO1, PCGF1, EZHIP, CREB3L2, H3C11, FUS, KMT2C, SUPT16H, FGFR3, SSX1, SRCAP, FUZ,
PDGFB, PBRM1, SOST, WNT6, SMYD2, H3C1, PWWP2B, H3C8, CSF1, SS18, SMARCA2, EP400, SPARC, ANP32E, MYCN, KIT, H3C7, H2BC17, FOS, H2BC3, CLCA4, ZNF687, PSIP1, PDE6G
